Basal ganglia cysts
Homo sapiens, DisGeNET, all sources

UMLS: C1837251
Class: Disease or Syndrome

Score 0.1 to 0.3 (6):
ADAR, CPT2, MT-ATP6, PDHA1, NUP62, GFM1
